Organism: Rattus norvegicus (genes given as human orthologs)
Source: Harmonizome dataset MoTrPAC Rat Endurance Exercise Training
Set type: tissue sample
Association: gene-tissue sample association by differential expression of gene across tissue samples
Measurement: gene expression by RNA-seq

High expression (2):
GNS, CCDC126

Low expression (4):
- PTP4A1 (protein tyrosine phosphatase 4A1)
- GPR68 (G protein-coupled receptor 68)
- LRTM2 (leucine rich repeat transmembrane protein 2)
- EGLN3 (egl-9 family hypoxia inducible factor 3)

Gene list: t68-liver_female_2w
rat tissue sample identified by [tissue]_[sex]_[age in weeks] (Molecular Transducers of Physical Activity Consortium)
